iModulon: Phage-1 iModulon
Species: Vibrio natriegens ATCC 14048
Database: iModulonDB, dataset precise104
Function: Phage
Category: Phage
Method: independent component analysis of an RNA expression compendium
Expression variance explained: 1.74%

Member genes:
- PN96_RS06985: hypothetical protein
- PN96_RS06990: hypothetical protein
- PN96_RS06995: DUF2163 domain-containing protein
- PN96_RS07000: hypothetical protein
- PN96_RS07005: hypothetical protein [Function unknown]
- PN96_RS07010: hypothetical protein
- PN96_RS07015: hypothetical protein
- PN96_RS07020: tail protein [Cell motility]
- PN96_RS07025: hypothetical protein
- PN96_RS07030: phage tail protein [Function unknown]
- PN96_RS07035: hypothetical protein
- PN96_RS07040: hypothetical protein
- PN96_RS07045: phage major capsid protein [Function unknown]
- PN96_RS07050: phage portal protein [Function unknown]
- PN96_RS07055: hypothetical protein
- PN96_RS07060: phage terminase large subunit family protein [Function unknown]
- PN96_RS07065: terminase small subunit
- PN96_RS07070: tyrosine-type recombinase/integrase [Replication, recombination and repair]
- PN96_RS07075: hypothetical protein
- PN96_RS07080: hypothetical protein [Cell wall/membrane/envelope biogenesis]
- PN96_RS07085: hypothetical protein
- PN96_RS07110: hypothetical protein
- PN96_RS23665: hypothetical protein
- PN96_RS07145: hypothetical protein
- PN96_RS07150: hypothetical protein
- PN96_RS07155: hypothetical protein
